# PMC6815046-13073 2019 678 MOESM3 ESM.xlsx-BCKDK-Unnamed 0 BCKDK

Organism: Homo sapiens
Source: Enrichr library Rummagene kinases
Set type: gene sets mined from supplementary tables of open-access papers
Resource: https://rummagene.com/

Genes (39):
- ABHD16A (abhydrolase domain containing 16A, phospholipase)
- ACTB (actin beta)
- ADRM1 (ADRM1 26S proteasome ubiquitin receptor)
- AP2A2 (adaptor related protein complex 2 subunit alpha 2)
- AP2M1 (adaptor related protein complex 2 subunit mu 1)
- APBB1 (amyloid beta precursor protein binding family B member 1)
- ARF1 (ARF GTPase 1)
- ARF6 (ARF GTPase 6)
- ARFIP2 (ARF interacting protein 2)
- BCKDK (branched chain keto acid dehydrogenase kinase)
- BTBD2 (BTB domain containing 2)
- COPS6 (COP9 signalosome subunit 6)
- DMAP1 (DNA methyltransferase 1 associated protein 1)
- DRG2 (developmentally regulated GTP binding protein 2)
- EMD (emerin)
- EPN1 (epsin 1)
- GAPDH (glyceraldehyde-3-phosphate dehydrogenase)
- GET4 (guided entry of tail-anchored proteins factor 4)
- GGA1 (golgi associated, gamma adaptin ear containing, ARF binding protein 1)
- GGA3 (golgi associated, gamma adaptin ear containing, ARF binding protein 3)
- HGS (hepatocyte growth factor-regulated tyrosine kinase substrate)
- HM13 (histocompatibility minor 13)
- KAT5 (lysine acetyltransferase 5)
- KEAP1 (kelch like ECH associated protein 1)
- KLHL22 (kelch like family member 22)
- LDOC1 (LDOC1 regulator of NFKB signaling)
- LRRC14 (leucine rich repeat containing 14)
- NPLOC4 (NPL4 homolog, ubiquitin recognition factor)
- PSMD4 (proteasome 26S subunit ubiquitin receptor, non-ATPase 4)
- PSMD8 (proteasome 26S subunit, non-ATPase 8)
- RAD23A (RAD23 nucleotide excision repair protein A)
- RNF126 (ring finger protein 126)
- RTL8A (retrotransposon Gag like 8A)
- RTL8B (retrotransposon Gag like 8B)
- RTL8C (retrotransposon Gag like 8C)
- TMEM222 (transmembrane protein 222)
- UBC (ubiquitin C)
- UBL4A (ubiquitin like 4A)
- UBQLN1 (ubiquilin 1)

Study: PMC6815046
